Organism: Homo sapiens
Source: Gene Ontology annotations
Aspect: molecular function
Evidence codes: IBA biological aspect of ancestor; IDA direct assay; IEA electronic annotation; IMP mutant phenotype; ISS sequence or structural similarity; NAS non-traceable author statement

Genes annotated directly (16):
- ACKR2: enables, IBA; IEA
- CCR1: enables, IDA PMID:10734056; IEA; IBA
- CCR10: enables, IEA; IBA
- CCR2: enables, IDA PMID:35570218; IEA; IBA
- CCR3: enables, IDA PMID:35570218; IDA (directly positively regulates G protein activity) PMID:8642344; IEA; IBA
- CCR4: enables, IDA (directly positively regulates molecular adaptor activity) PMID:9169480; IEA; IBA
- CCR5: enables, IDA PMID:10383387; IDA PMID:11278962; NAS PMID:8639485; IEA; 1 more
- CCR6: enables, IMP PMID:12081481; IDA PMID:20068036; IEA; IBA
- CCR7: enables, IEA; ISS
- CCR8: enables, IEA; IBA
- CCR9: enables, IEA; IBA
- CXCR3: enables, IDA PMID:12782716; IBA
- GPR75: enables, ISS; IBA; IEA
- MAS1: enables, IDA PMID:41167449
- MRGPRX1 (MAS related GPR family member X1): enables, IDA PMID:41167449
- MRGPRX2 (MAS related GPR family member X2): enables, IDA PMID:41167449

Genes annotated directly: enables, IBA (10):
ACKR3, ACKR4, CCRL2, CX3CR1, CXCR1, CXCR2, CXCR4, CXCR5, CXCR6, XCR1

GO term: C-C chemokine receptor activity
Combining with a C-C chemokine and transmitting the signal from one side of the membrane to the other to initiate a change in cell activity. C-C chemokines do not have an amino acid between the first two cysteines of the characteristic four-cysteine motif.
Identifier: GO:0016493
Parent terms: is a chemokine receptor activity
Child terms with annotated genes: C-C motif chemokine 19 receptor activity (1); C-C motif chemokine 21 receptor activity (1)
